GO term: ribosomal protein S6 kinase activity
Species: Candida dubliniensis CD36
Database: Gene Ontology annotations
Description: Catalysis of the reaction: ribosomal protein S6 + ATP = ribosomal protein S6 phosphate + ATP.
Identifier: GO:0004711
Parent terms: is a protein serine/threonine kinase activity
Aspect: molecular function
Evidence codes: IEA electronic annotation

Genes annotated directly (1):
- CD36_05940 (putative protein kinase): enables, IEA
